bone disease (part 2 of 2)
Homo sapiens, Harmonizome dataset DISEASES Text-mining Gene-Disease Association Evidence Scores

A connective tissue disease that affects the structure or development of bone or causes an impairment of normal bone function. (Human Disease Ontology, DOID_0080001)

Set type: disease
Association: gene-disease associations from automated text-mining of biomedical literature
Measurement: association by text-mining

Genes, continued:
ACVR1, FERD3L, HEMK1, TSSK4, TCF12, SLC26A11, TBX4, OFD1, POLR1F, HDAC4, TRPC3, HMX2, SPRY1, SLC26A4, TBPL1, TK1, SLC26A6, CDON, C3orf18, CKAP5, MAPKAPK3, FZR1, CKM, PIK3R2, MATR3,
OR2M3, GAS1, TCF3, TMTC1, MRO, MANF, HOXA4, ST7, CUL4B, EN1, FREM3, SLC12A3, GALNT5, CRIM1, SLC26A1, PSMD13, ENPP3, NPTXR, DOK7, C17orf67, TNNT3, UTP15, COL5A2, AMELY, SON,
FBLN1, PJA1, BBX, BPNT2, DDX11L8, DDX11, TULP4, HOXA13, DLK2, PTCH2, BSND, SRP9P1, SRP9, BIN2, EDARADD, NUBP2, RAPSN, SUFU, ATRNL1, SALL1, STRC, STRCP1, FUZ, SMR3A, TFEC,
WIPF2, NDUFA2, PGAM2, EIF6, NUBP1, VWA2, DYNC2H1, ADAM28, EFNA4, DOCK3, PAX9, EGFL8, ADGRL4, FOXM1, P3H2, KIF27, HTN3, P4HB, CACNA2D2, TBX5, AMELX, COL26A1, MEGF8, ISOC1, ACTG2,
PORCN, PAPSS1, B3GALT6, NECTIN1, DNM2, SOX8, GALNT12, PPARGC1B, FBXW2, TRIP11, LAMA5, NFYC, DCD, CD2BP2, ETHE1, FGF6, LIN37, APLF, STRA6, FGF17, PYGO2, TRIM68, LTBP3, GPC1, GPATCH8,
CCNL2, BARX2, GOLGA6B, GOLGA6A, PTPRO, KCNJ2, TMEM165, JAG2, FUS, CYREN, PHIP, CHD2, RAD21, OSTN, HOXD10, ZFHX4, AQP1, IFT80, SLC26A9, KLF7, GDF6, RAB33B, KCNQ3, ESRP1, BRD4,
TUFT1, YIPF4, RPF1, PLA2G5, FERMT3, PART1, FOXK2, ASXL3, GALNT13, STRADA, CLCN2, OCM2, RLIM, GPC3, DNASE1L2, PRPSAP2, GOLM2, BBS4, NUDT6, ERC1, A4GNT, CHRDL1, CLCNKB, SLC13A2, PARP14,
OCM, PCP2, MYO9A, NT5M, EIF3H, EBP, CYP17A1, ATP6V1B1, TBX6, NPNT, EP300, FAXDC2, WNT11, PCYT1B, EGR3, WIPF1, HOXD8, ANO6, GALNT15, NCDN, GDF11, CYP26C1, DRC5, CCNB2, INHBA,
SZRD1, TNKS2, C1orf167, WDR72, AMBN, ADAMTSL4, ATP6V0C, STAT5B, LOXL2, TOLLIP, ALX3, NDE1, ALX1, SPSB1, CDKN1C, POLE2, HAT1, RIN3, SLC13A3, TFPI, SRA1, IRS4, MKRN1, TOE1, CIDEB,
STAG2, RPS19BP1, FMN1, TBC1D9, PTH2R, IDH2, OAZ2, PIAS2, NOL9, NRK, PARP15, ZNF461, FGF22, ZNF28, GBP4, MAPK1IP1L, CDK10, TLL1, P2RY11, PPAN-P2RY11, RPS14, HIF3A, HIP1R, PDE4B, XIRP2,
CBFB, BHLHE41, EMC3, IL1RAPL2, PITX1, STARD8, SOX14, CYP27C1, TBC1D25, SOX10, EPYC, FNDC3B, RNPS1, SLC9C1, IDH1, BRIP1, STOML2, ANXA13, POFUT1, ATRN, SPTAN1, WNT2, ZC3H12D, S1PR2, ZEB2,
TBX18, USP8, RECQL5, CASS4, SCTR, CHSY1, MFAP5, ZNF71, TRPM6, SOX21, ZPBP2, PRRX1, PDE1C, RARRES1, PDXK, TFEB, SCAND1, DLG2, HTR1B, PARK7, AGA, EFNA2, COMT, CLTC, EFEMP1,
QRSL1, GPR26, FHL1, DLX3, OCSTAMP, MYCN, MT4, SLC25A20, KERA, SLCO2A1, IRX2-DT, GCNT4, AMY2A, CBY3, ERCC8, ENO2, VPS13D, FGF19, FBF1, DLX2, MEOX1, FAM131C, ZDHHC13, FGF13, NANOS3,
ADAM23, BID, KMO, PDGFRB, MGAT5, NEU1, BHLHE40, QRFP, GPHA2, C4BPA, POMP, KRIT1, SULT2B1, B3GNT4, CHRND, PTDSS1, A4GALT, MAPK1, S100B, DCAF13, RGPD1, PPM1A, ZSCAN10, F13B, NAA20,
CRTAC1, LSR, GRK4, PDZK1, CTPS1, SARNP, HTR3A, FERMT2, GRIP1, MAP4K3, WASF2, ERV3-1, SOX2, DUSP22, MID2, SCOC, RNASEH1, HOXD3, RNF185, CHST14, FUT2, RCE1, PRELID3B, DEFB103B, PRR20C,
PRR20E, GOSR2, ZP3, BAG4, GATA4, FAM9B, SH2B3, TRAPPC4, PSAT1, AOAH, TNR, HTR1E, PRR20A, ZFX, PPAT, SCUBE3, IL31RA, KIN, DAD1, MYH3, GPNMB, GDF2, MAT1A, HBB, NR5A1,
CD5L, E4F1, PPIP5K1, IFI44, SH3PXD2B, STARD3NL, AFDN, BBS9, EPHA7, YIPF2, PLCL1, SCAI, DEFB4A, GNLY, CA14, ADGRE2, KIF3A, PRRX2, SP8, SGCE, PRKCZ, SERPINA5, SSU72, GABRB3, COG1,
CCM2, CLEC4C, GCK, TRIM25, DST, CHST8, OXTR, RPL12, AKAP5, PRAC1, SLC30A2, CA4, TAF12, PIN1, PHF12, PRKG2, ABHD5, HACD3, DCDC1, ZBTB7A, CDX2, HMCN1, EGLN3, CPED1, DFFB,
IFT122, HCST, CYP26B1, PLAC8, DEFA1B, DEFA1, STX16, NIPBL, TSPAN16, FERMT1, NRM, SNX9, ABHD14A, TWSG1, FBLN2, SYNE1, SYCN, PLEK, NFIA, SEMA5A, THUMPD1, DEFB105B, RHOT1, EFTUD2, GJC2,
PLEKHG2, TMEM14A, FAF1, CA5A, ECI1, ADIPOR1, ADAM2, ELOVL2, CHURC1, GOLGB1, PARD3B, MICAL3, GCNT1, ELN, DOT1L, SMURF2, PTGER2, HHIPL2, AQP3, TMED2, SNRPN, AKR7A2, PPP3R1, TCOF1, FARP2,
WNT2B, PMFBP1, ATP1B3, BMP10, CSMD3, BBC3, PDHX, CMPK2, NUMB, ADAMTSL2, NCAN, ATP5PB, CAND2, STAT5A, KCNJ1, TXNRD2, HNF1B, ZNF484, CILP2, SCGB1D1, GSAP, ADAM22, PKIG, PERP, KARS1,
UNC93A, PIN4, USB1, NUDT16, KCNK6, ADAMDEC1, POLE, TREML2, ATP6AP1, SPTLC1, NARF, TNNI2, TPRG1L, MICALL2, SPRY2, KLHL12, COL4A5, ACYP1, UBA5, ASRGL1, ZFYVE1, KHDRBS1, ASB12, GP1BA, TNNC2,
AQP9, AKAP6, SLC9A3, ATP6V0A4, DCHS2, ALDH1A3, CLEC1B, SPI1, ZC3H12A, CUL7, ZNF664, PLCB4, ADH4, LRRK1, ROBO4, GABRA1, IGF2BP3, TBX3, SLC12A1, RFXANK, DENND2C, LRRC8D, ZCCHC2, TRAPPC10, CTNNB1,
DLX4, NCOR2, ERCC2, TM7SF2, CNTLN, TBC1D8, VKORC1, UGT2B17, CYP3A7, PRAMEF20, TRIM38, MAPKAPK5, SLC2A2, OR10K1, MIR9-1HG, STS, HFM1, COX16, CNTN4, MED15, FOXF2, NIPSNAP3B, TAB2, DNAJC15, CLEC7A,
CD8A, SWAP70, CEMP1, IFNE, P2RY2, MATN2, RUBCN, TPM2, SPPL2A, FBXL19, GALNT8, FCHSD2, GATAD2B, ADAMTS10, CD7, PRKACA, PRAMEF10, PIGN, IL13, HBD, SLC20A1, ILK, TARP, SLC4A3, SIX2,
GCNT2, RPS6KA3, EPAS1, CPA6, SLAMF1, NPRL3, CFAP20, NALF2, SULT1E1, DYRK1B, NARS1, CARD9, JDP2, RAD23A, HOXC8, FCAMR, CD300LB, CHD7, IRS2, MAP2K6, ZNF516, JCHAIN, PRDM11, TFCP2, TLK2,
TNFSF4, GH2, UBE2L3, NFYB, PXK, ACVR2A, SLC13A1, XCR1, ARSH, EXD2, NTRK1, JMY, GOLPH3, ACOT13, ULK1, SHOC2, ADAR, RNF2, KANK4, ACYP2, MPP3, SLC4A4, GPSM3, TRAM2, PAPLN,
CLIC1, RECQL, PCDH8, MYH4, FES, FDXR, SATB2, PHF6, MAN2B1, SEC24C, TADA3, IGLV8-61, OR2H1, MEGF6, C1QB, EIF4A3, FGD1, CENPL, EIF2S1, CYP4F11, KIF21B, TWNK, CYB5R3, HOXC11, FOXQ1,
GNAI3, PSIP1, TESMIN, ITGB5, TNN, TUBA1A, ADAM21, SUSD6, BMAL1, INPP4B, B3GLCT, ARHGAP1, BMP15, CTDP1, USP6, SLC39A9, TBK1, ZFYVE27, PMF1, BMP8B, TOP1, GYPA, CCL23, AP3D1, TWF1,
CCDC85B, HOXC5, KIAA0586, MED25, TTC21B, FUCA2, NFIB, ADSL, STOM, NACA, CHRNA1, KCNN4, SERPINE2, SLC9A2, PROKR2, URB2, IMPACT, TGM5, CPLX3, FKBP9, INHBC, MUCL1, DCAF5, FKBP7, TRIM45,
STK25, FKBP8, NPR3, SLC8A3, RER1, USP4, MYH8, ITK, DAZAP2, NHERF2, LBR, VSX2, ZBTB25, FKBP3, CASP4, DLG3, RPS8, CHRNG, OR2H2, GYPE, DEFB103A, STK4, UVRAG, PYCR1, KLRA1P,
GFER, HDLBP, UPF3B, GP9, DPYS, OLAH, FKBP6, MYH1, VANGL2, C1orf174, HSF2, GALNT16, RHOB, CHRNB1, SLC1A7, SLC9A5, FYRD1, SYNJ2BP, CHSY3, FOXN3, THEM4, SREBF2, RAI1, PIGA, MAGEA4,
LEFTY2, FBXO21, LIM2, COL27A1, KIF1A, HBG2, ZFAT, PFDN4, R3HDM2, SLC29A3, ECEL1, SPAST, SSC5D, RP9, KLF4, SLC9A9, RBM10, LORICRIN, HNMT, F13A1, KCNB2, KRT9, TAS2R30, SLC4A1, TLN1,
E2F2, NDP, SCAND3, CFLAR, MAS1, LRRC3, MUL1, MOCOS, EGFL7, SNTA1, EPHB1, MOAP1, PRKCD, COL6A3, CHD6, SMO, LHX4, DSC3, MAP4K2, SLURP1, STX5, SH2D2A, D2HGDH, KCNJ8, FZD9,
PRTFDC1, ECD, COG6, NFIC, NFIX, WDR19, FSCN3, HDAC11, MYH2, CLEC12A, ALG6, GNE, NR3C2, RORA, ICMT, ADRA1B, RYR1, PITX2, ARHGEF1, TRPM3, LEFTY1, NDUFS3, TAS2R16, GPC6, TREM2,
MAP4, TRAPPC9, PTBP2, TIPIN, RNASE2, ECE1, DSG1, GATA2, CCL16, ACP2, SUCLG2, HACL2, FSCN2, ECM1, METTL13, TFE3, AGK, LPCAT3, CTSA, RPL23, GPR35, KLRC4, TGM6, NIN, SERPINB3,
CFDP1, RAB27A, ROM1, CLEC2A, ATRX, FLII, NFKB2, DNM3, CSPG4, PCSK2, SYTL5, PILRA, IL18R1, WNT3, RBPJL, IL12B, REXO2, TGM1, CLCN6, SLC6A2, WRAP73, PASK, SLA, TNFSF14, RILP,
ACOD1, TMEM53, HNF4G, MUSK, ANXA6, PRORP, TNRC6A, CABP1, PRR4, PGLYRP4, HSP90B1, PARD6A, PDIA3, PKD1P6, GRIN2B, CR1L, SPANXN2, TMEM40, APBB1, SPAG7, DNASE1, GPR84, SOX3, MEF2A, ARF1,
APAF1, MAP3K7CL, OAZ1, KPNA1, HEXD, TNNT1, RHOT2, CHRNE, FBXO15, PRLH, ERH, KRT18, MYBPC1, GIMAP1, GSDMB, NETO1, COL7A1, PCSK6, RC3H2, HESX1, UNG, MC2R, HDAC3, HYOU1, KAT2B,
MAP3K7, LILRP1, MAP2, BLVRB, GMPS, LPIN3, FANCL, NOVA2, MED4, AGXT, CALCOCO2, CA7, STRN, SLC9A6, ADCK2, DTNBP1, SCG2, FLT3LG, BCR, SRSF5, WNT4, MYCBP2, MBIP, LTA4H, RARS1,
PSMA3, ZFY, NOTCH3, ARRDC3, DUSP1, TSPAN15, VWDE, FOXL1, ETV5, RGMA, H2BC14, POLK, TRAF5, FIG4, UBE2Q2, LAG3, CST4, FOXO3, NRIP1, FLT3, PSMA6, DCLK1, WNK4, ABCG8, SRCIN1,
PRIMA1, PI16, MLX, ALDH7A1, MS4A1, COX4I2, LPIN1, HSD3B7, AKAP11, PLA2G2D, NOTCH4, LMAN1, NLRP11, ACTN1, CAMK1, CHD1, PTBP1, NFU1, ADSS2, TOB2, UGT1A3, COPG1, PGM1, RNF19B, BECN1,
SEPTIN5, HYI, GDAP1, ANKRD28, PENK, EPHB3, WNK1, FABP3, EED, ANOS1, TFF3, NPHP1, DHCR24, RPS6KA5, YWHAE, RNF112, SCD5, TSPAN3, DAGLB, ACSL1, RAB5C, FEZF1, JMJD1C, PPP1R15A, ACADSB,
CA13, ITPK1, PKLR, GPC5, FRY, OR10R2, TMPRSS13, FEZF2, NLRP9, PDE3A, GNL1, SELENOO, MYEF2, THBS4, CLPS, TRPC4AP, SOX11, GJA5, SLC22A6, NT5C2, HES1, IGFBP6, FOSB, SOX17, STK39,
CKAP2, DSE, FCSK, SELENOM, RET, TMX1, IER2, NPHP4, LTBP1, AZGP1, BLOC1S4, CDC7, NPPA, PUS1, CCT4, CHRM1, APEH, SOX4, CD93, PRKCA, TRIM46, NPR1, LPAR1, CCK, PMP22,
SMPD1, PKM, ITGA2B, GK, MLLT1, LMX1B, ACAA1, MB, MRC2, PGK1, PGM3, CALD1, TOB1, STX11, FGR, S100A1, HOMER1, PANX1, BAK1, RXRA, CRK, GML, MON1A, SEMA6C, GDF10,
GNGT1, TOM1, SFMBT1, MAPRE1, PRTG, POLI, APOL2, DBH, INA, NDUFA9, MFF, BAZ1B, MINK1, PQBP1, UBA52, SENP6, IRF9, CDC37, FDX1, CALCB, UST, RD3, ADIPOR2, INHBB, POU2F3,
SLC6A7, CYP11B2, DIRAS3, SYT7, BRD3, NEFM, A1CF, TMOD4, TCF7L1, CTNND2, IGLV2-14, CASP2, NANS, PSMD7, IGLV6-57, ADAMTS13, KNL1, OMG, CYTL1, EPM2A, AP2A2, MCM3, RPL4, HHIP, PSMB8,
NAIP, AAAS, STX17, KLF6, AMPD2, AMPD3, TPM3, MDC1, SMARCA4, IFNA13, PHKG2, CRYM, HUNK, PHKB, AP1M2, FOXH1, NRAS, IGBP1, MT1A, SYT2, KIR2DL4, WDHD1, MAGEB2, SLC14A1, SLC35E2B,
ZIC2, HBP1, ADD2, UBC, TGIF1, CXADR, PAFAH1B1, SNF8, ADRA1D, SMARCA2, GALNT2, MTM1, MEA1, RPS27A, ORMDL3, PCNT, CXXC5, PAX7, CDK4, BCOR, GAP43, ATP7A, RBFOX1, FLNC, PNMT,
BIN3, AP2M1, BRD2, LTO1, EN2, HHAT, FCGR1BP, RUNX1T1, FAM20A, SUOX, CRCP, UXS1, GNB1, SELENON, TALDO1, WNT8A, TNFRSF4, HCN4, CDC42BPA, FKBP2, TAS2R38, NKX2-3, KRAS, CYP2A6, CASP6,
TPSG1, PLP1, FEN1, CAMK1D, ABCC8, PPOX, MACROH2A1, GPC2, NR2E3, CDAN1, CYTIP, FZD1, CFC1, NOTO, TMEM163, EFEMP2, FBXO42, HOXD9, ITGA10, BOC, UBB, LPP, ABCB6, FIP1L1, USO1,
CTNS, HYAL2, CPS1, KLHL42, SLC2A12, ACTA1, KMT2B, EPHX1, NAGLU, GZMK, CYB5A, DYRK1A, UGP2, MYOT, HOXA9, DVL1, IGLV9-49, SOCS5, MYOM2, SLC39A8, CASC3, UBD, FILIP1, SCG5, CCL14,
COL16A1, P2RX1, RANBP2, ABTB1, UFL1, STC1, OPTC, PVALB, NRXN1, KDM5A, DPEP1, KAT8, CDC42BPB, PFKM, BMP8A, HOXA1, ABCF1, PTPN1, XPO4, KRTAP1-1, KRTAP1-3, YME1L1, CUBN, MIR145, VEGFB,
CSGALNACT2, SORBS1, FOXC1, CTSV, SULF1, EBF4, ACSM3, AKT2, IL36R, FCRL5, NAGPA, GLRA3, PTPA, SCNN1D, HSD17B1P1, ADORA2B, ITGA3, CA6, HMGB3, NDN, MKKS, TNFSF15, BBOX1, MDM2, WWOX,
KDM1A, DAZL, RGMB, KEAP1, PFN2, RAMP2, EPHB4, GAS6, PLS1, CDIPT, FKTN, BAG6, BCAM, MNDA, RREB1, MYO6, LHX2, ASPH, GPX7, SMPD2, MMUT, RASGRF1, NANOGP1, PTCD2, DSG4,
SSTR1, PCOLCE2, LHX3, TBL1X, NLE1, SPON1, S100A6, CYFIP2, ALAS2, DKK3, FOXL2, B4GALNT3, NDUFB11, SIX3, TSPAN9, PSMG1, FFAR4, NPPB, SLC22A5, MGARP, MEOX2, MSH5, IL17RD, NCF4, MAGEE1,
TRAF3IP2, LCAT, ATL1, FECH, CD8B, ZMIZ1, HCAR2, APEX2, PSMB5, SCNN1G, DDN, SUN3, MKX, MCM5, P2RX2, MCF2, RHAG, HGS, PHKA2, USP33, MIPOL1, OAS2, PEBP1, TIMELESS, SEPTIN2,
IK, CERT1, NPB, ARHGAP44, PHOSPHO2, KLHL7, THEM5, UEVLD, ATXN2, ARID5A, VAMP2, TMC2, MIB1, SPART, PSORS1C1, MBD5, MARCO, FCN2, NME1, FTO, EXOSC1, CEP72, NHS, PZP, OCA2,
CYP2F1, ADH1B, MRPS7, RPL7, YES1, DNAJB9, FCAR, STX8, CRMP1, TBL1Y, CS, AGO2, SNRNP40, SLCO1C1, RGS6, PTPRZ1, POLR1A, MVD, GCH1, RHOA, TP73, RTKN2, HSD3B1, ARID5B, PRSS1,
ARAP1, SPOCK2, MUC19, SOX13, DNAJA1, BCL9, PRKRA, ZNF335, IFNA2, FAAH, TIGAR, HRG, DIO3, IGLV5-52, NKAPL, NBN, KIF12, KCNB1, PDCD1LG2, HPSE, HPN, TNFRSF17, UGT2B7, ATXN1, DYNLRB1,
ZFPM1, MYBPH, ABHD16A, BANF1, TRIB1, FCER2, PRH2, HSF1, NKX6-2, THRA, NID2, MTHFD1, SLC3A2, CNN3, AKT3, PREB, ITIH2, RGS11, ALG1, TMT1A, NOX3, CASP5, CHAT, HMX1, SLCO4A1,
RARG, LGALS13, PLEKHG5, ANXA3, RSRP1, SRCAP, FSCN1, TGFBI, PLAUR, AXIN1, KSR1, NID1, ITGA6, ETV4, CROT, APLNR, B4GALT4, SSRP1, CNTF, CRHR2, CHUK, TRDN, SMN1, METTL16, COXFA4L2,
NBL1, GAD2, MYOG, LGALS2, SLC9A1, RPS6KA1, CD48, RPS17, NUP98, PYGB, TRPV2, EEF1A1P6, WT1, CYP26A1, GPR137B, LIN9, MYO9B, GTF2B, CYP2B6, EFHD1, F11, PYGL, ZNF706, MADCAM1, AMPH,
IL33R, H4C3, H4C2, H4C1, H4C6, H4C5, H4C4, H4C12, H4C11, H4C9, H4C8, H4C15, CAPN10, SARDH, PLCG2, PISD, H4C14, VASN, LSM6, NOX4, DES, ADCYAP1, EMX2, CHST4, H4C13,
MAP3K14, SYP, H4C16, ICA1, REEP5, SEPTIN4, LYVE1, PEG10, PLCL2, LXN, MCM2, ITM2A, TNFSF12, PRKAR2B, FPR1, SLC10A1, ADORA2A, HSPBP1, PTPN6, MCPH1, SELPLG, PRKAG2, MLXIPL, MGST1, SENP1,
UBXN4, CAPZA1, CD84, AZU1, DOK4, B4GALNT1, CYP2C19, MLANA
